acyl-[acyl-carrier-protein]-UDP-N-acetylglucosamine O-acyltransferase activity
Arabidopsis thaliana, Gene Ontology annotations

Catalysis of the reaction: a (3R)-hydroxyacyl-[ACP] + UDP-N-acetyl-alpha-D-glucosamine = a UDP-3-O-[(3R)-3-hydroxyacyl]-N-acetyl-alpha-D-glucosamine + holo-[ACP].

Identifier: GO:0008780
Synonyms: acyl-[acyl-carrier protein]-UDP-N-acetylglucosamine O-acyltransferase activity; acyl-ACP-UDP-N-acetylglucosamine O-acyltransferase activity
Parent terms: is a acyltransferase activity, transferring groups other than amino-acyl groups
Aspect: molecular function
Evidence codes: IBA biological aspect of ancestor; IDA direct assay; IEA electronic annotation

Genes annotated directly (1):
- LpxA (bacterial transferase hexapeptide repeat-containing protein): enables, IDA PMID:22545860; IEA; IBA
